# gastrointestinal system disease

Organism: Homo sapiens
Source: Harmonizome dataset DISEASES Text-mining Gene-Disease Association Evidence Scores
Set type: disease
Association: gene-disease associations from automated text-mining of biomedical literature
Measurement: association by text-mining

A disease of anatomical entity that is located_in the gastrointestinal tract. (Human Disease Ontology, DOID_77)

Genes (1646):
ATP12A, ATP4A, ALB, GAST, GOT1, ALPP, ALPG, ALPL, GOT2, CD4, F2, TNF, NOD2, CD79A, AFP, HBE1, IL1B, GGT1, CRP, SST, IFNA1, ATP7B, ATP7A, IL6, MPO,
TEF, CP, HRH2, INS, ABCB11, TLR4, CCK, IL10, CXCL8, IFNL3, GCG, TF, LTF, ATG16L1, LCT, GGT2P, CYP2E1, MLN, IFNA2, ABCB4, TGFB1, KRAS, PTGS2, SOD2, FTH1,
FTL, STK11, ICAM1, TLR2, NR1H4, ST8SIA2, DNAH8, CAT, STX2, HTR3A, TPMT, VIP, RET, RAF1, TAC1, HFE, BCHE, AMELX, SERPINC1, SERPINF2, LYZ, TIMP1, IL1A, TP53, EDNRB,
TNFRSF1B, FOXP3, PDGFB, IRGM, F3, CSN1S1, TTR, IL2, F8, MMP8, FN1, HLA-C, OCLN, ATP8B1, PCNA, GHRL, SOS1, SERPINA1, EGFR, AMELY, REN, SLC10A1, MMP9, JAG1, STX1A,
GPX1, GPX4, GPX5, REXO1L1P, IGF1, IL1RN, NOD1, STAT3, ENAM, CCL2, FBL, PPY, MMP1, GUSB, CALCA, CBLIF, HPR, HP, DEDD, CASP3, POMC, APOLD1, CFTR, MUC2, PAX9,
CYP2C19, ABCC2, F5, MMP2, FBLL1, CYP3A4, HSPB7, CD68, PYY, LEP, UGT1A1, MADCAM1, ELANE, DLG5, CLDN1, CXCL10, EDN3, SH2D3A, TNFRSF11B, NOS2, LCA10, ACHE, PTH, CHGA, SLC22A4,
GSTA1, MRPL58, TNFRSF1A, GAL, GSTA2, GSTA3, GSTA4, MGAM, FASLG, TJP1, SLC25A13, HLA-A, IL4, ITGAM, CYP7A1, CLDN7, SLC26A3, MMP20, PPIG, GUCY2C, NPPA, JUN, NPS, PLG, CD81,
MSX1, UGT1A6, SEPSECS, PNPLA3, MUC5B, TNFSF15, TFF3, DSPP, NR1I2, DECR1, CABIN1, ACP3, HMOX1, AVP, SUMF2, LAP3, KRT7, PPARG, HBG1, NTS, SLC10A2, ACE, SOX10, HAMP, PER1,
TFF2, NPR1, CD34, IL17A, TNFSF11, MYD88, VCAM1, GDNF, SH2D3C, MTOR, CDH1, HRAS, ALPI, KRT18, CCL20, NCAM1, IL2RA, HSPD1, CAMP, PROS1, AKT1, NOS3, GLUL, STAT1, BGLAP,
MARS1, CYP2D6, IL18, CTLA4, SLC22A5, LBP, B2M, TLR5, SI, CCR5, CSF2, MLNR, TSPO, AMBN, SLCO1B1, CTSC, CYP1A2, F7, TRPV1, HLA-B, VEGFA, CCN2, TOP1, CYP2D7, MMP3,
ABO, IL23R, CDX2, ABCC4, ALLC, NFKBIA, CD40, NT5E, SP100, SELE, CELA1, NOTCH1, OPRM1, TLR9, CELA3B, ABCB1, CYP2B6, NKX2-3, LCAT, CD86, PGC, ITGA2, CCL3, CDSN, SELP,
CRPPA, KNG1, CCL4, CD19, ATOX1, CARD17P, FOS, MCM8, TLR3, BAX, DNTT, ASGR1, LARS1, VWF, EDN1, ASGR2, VDR, ITPA, TRH, ABCC3, SELL, PRTN3, CXCR3, ERBB2, CD40LG,
FGL2, THPO, CDAN1, CTSG, PLA2G1B, F9, ITGA4, OGDH, CD80, GPC3, PTPN2, NRAS, PIGA, FUT2, FGF2, MGP, GRP, SLCO4A1, ADH1B, ALDH2, ITM2B, PER2, MUC6, SLCO1C1, HBA2,
TIMP2, S100A9, KRT19, KRT8, MIF, CXCL1, RAG2, CNR1, HMGB1, DPP4, MRAP, SMARCA4, GPBAR1, AAAS, PHB2, PNLIP, CXCL9, SMARCA2, PLAT, FLNA, DPYD, SLC6A4, IL11, EVL, SPP1,
B3GAT1, CD44, JAK2, FAH, MEFV, PRF1, TOX, IGHV1-2, SLC35A2, CD69, NELFCD, HSPA4, RELT, TBX21, APOB, ADH4, CDKN2A, GDA, IFNB1, ENO2, SEL1L, DEFA5, F2RL1, UGT1A9, ERAS,
MET, NLRP3, MMP13, UGT1A7, KLK4, PPARA, MAPK8, FECH, SOCS3, NR1I3, CPE, C5AR1, LY96, SORD, CD1D, FGF7, CSHL1, ZNF185, RNF112, IGFBP3, TFF1, CYP2C9, COL1A2, LCK, NPY,
OR4F29, HLA-DRB1, VPS33B, UGT1A5, SACK1H, GZMB, SRC, IL23A, APOA1, HBA1, GPI, CLDN4, AQP8, ACTG1, IL22, GLB1, CLEC2B, PRRC2A, GPT, TFRC, ADA, CLEC3A, MTHFR, S100A12, C3,
GC, ITGAL, GSR, CCR6, PPT2, DEFB4A, SERPINB1, GAPDH, HTR4, MYLK, IL10RA, THBD, CSF3, CASP8, PLAU, SMAD3, IFNG, COMMD1, BPI, RIPK2, TYMS, RETN, CRH, CCL25, TACR1,
GP2, ACTB, MX1, TRAC, CLEC10A, UGT1A4, CCL5, CCR2, IRF6, CYP2A6, CYGB, CARTPT, UGT1A8, JMJD6, KLK3, RAG1, UGT1A3, DLL1, STAT6, FAM20C, MUC1, CLTC, MICA, CCL13, LTA,
ITGAE, PHF20, OTC, SMUG1, HSF4, FGF19, SHBG, CST3, NR0B2, LPO, IL13, NR3C1, G6PD, UGT1A10, SAA1, CCND1, ERVW-1, CALCOCO2, LTB, PTPN11, SEMG1, MBL2, CD209, SYP, MMP25,
CXCL2, CXCR2, GPR148, PTGS1, CTSB, SERPINE1, SERPINA7, SMAD2, HBEGF, TUFT1, KRT20, TRIM37, GSTM1, PTEN, MYO9B, MMP7, TNFSF10, EDNRA, CD83, ELP1, STAT4, SMAD7, MAT1A, NDUFS4, PARP1,
APOE, CD5, GIP, USF2, ODC1, S100A8, POMP, PIK3C2A, TPH1, CLDN3, ANPEP, PGF, MPIG6B, LCN2, GSTT1, BCL2L1, CALM1, PIDD1, MAPK14, IFNA17, SREBF1, LPA, CXCL5, GSTT4, MME,
CALM3, CA2, CALM2, IFNA21, DLAT, HSPG2, ALOX5, PER3, AVPR2, TLR1, SRY, ELOVL6, IL5, NOTCH2, MEN1, LOX, FABP6, NOTCH2NLA, PCLAF, CMA1, F12, TREM1, ESR1, MYO5B, MMP14,
CPB2, ADSL, ANXA5, MYLK3, MTTP, DMBT1, IL21, FGF1, PKM, TYMP, OCM2, ABHD14A, MLH1, OR10T2, ABCG2, AXIN2, AIRE, CCKAR, MUC3A, SHH, ZEB2, CDIPT, BMP2, RIGI, IFNAR2,
AQP2, IRF3, GRB2, PDHX, DEFB1, CAV1, PDE5A, NOS1, OCM, MUC4, SLC9A3, GSTP1, AOC3, UROD, SERPINH1, PPP1R12A, KLRK1, CARD8, PI3, AHSG, TNC, XBP1, HNF4A, ADRA1D, AQP3,
GLS, BSG, SELPLG, TPI1, G6PC1, BOC, IL12B, ADAMTS13, CR1, KLRB1, SLC50A1, CD163, SKIC3, FUT4, ASS1, RER1, FASN, MNX1, GLS2, SPAG7, NAAA, NFKB1, AKR1B1, CALB2, CXCL11,
HLA-DRB4, MPI, CXCR1, PKHD1, IFNL1, RNASEH2A, ACTA1, PTGER4, ADM, HSP90AA1, CX3CL1, EPGN, XPNPEP1, UGT2B4, SLC40A1, SPINK1, SLPI, PHOX2B, CTSD, RNASE3, CCR7, NAT2, COL1A1, PIGR, IL7R,
TSLP, MLX, ABCG8, CXCL12, CDKN1A, HGF, TLR7, RAB3D, CTSK, TXN, CD55, WDFY2, EDA, ICAM3, CDH3, GNMT, AKR1C2, KLKB1, TES, PTGES, IL33, CPB1, CD276, ADAM17, OR10K2,
DCLK3, CST4, SLCO1B3, CTRL, IFNAR1, DLX3, THY1, KDR, CCR9, IL6R, TERT, ITGB2, PGA3, PGA4, FCGR2A, EIF2AK3, B3GAT2, PYGL, HDC, CASR, IRF1, MDH2, XDH, CX3CR1, WNT10A,
PYGB, PYGM, PPT1, EPCAM, HLA-DQA1, NONO, TFR2, REL, CCL11, SEBOX, CTSS, FGD1, ACADS, PGRMC1, CRHR1, MDH1, IL15, ABCG5, PTPN12, NAA50, LALBA, TMBIM4, DDX19B, SLC11A1, TMPRSS15,
AHR, F13A1, GPT2, DEFA3, DHRS9, NLRC4, IL1R1, JPT1, CEACAM6, MUC13, IGFBP1, SPG7, TNFRSF14, PTPN22, DEFA6, FUT3, TBXAS1, AGER, RUNX3, IL10RB, MAPK3, SCARB1, HLA-E, OPTN, IDO1,
IGF2, FPR1, TNFRSF6B, TACR2, TRAF6, CD38, ADH7, PTPRD, BAAT, RAC1, IBSP, CXCL16, DHFR, CD1C, GIN1, GSTM2, ISG20, RBP4, BMP4, SMAD4, SERPINA6, HAND1, RORC, TREH, CDX1,
CCR1, IKZF3, GLP2R, AICDA, GHR, WDR72, VIPAS39, OR10K1, RALA, SEPTIN3, BCS1L, CASP9, SDC1, PKLR, BCL2, FAM20A, RUNX2, GOLPH3, CBS, TPM1, A1BG, CHI3L1, SAG, PHB1, IGLV2-8,
CA6, HADHA, IL12RB2, GFER, LGALS3, WAPL, IRAK1, NDUFS7, HMGCR, GSS, ZHX2, SHF, MAVS, CEACAM1, LBR, MMD, REG3A, CYP27A1, TIA1, ADH1A, HNF1A, UTP4, PSMG1, CYP1A1, PPIA,
OR10R2, AQP1, FBXL20, ELAVL3, IFNL2, CFH, MAT2A, NFE2L2, NGF, HIF1A, NOVA2, NAMPT, COMT, C4A, GPANK1, RXRA, IRF7, MMUT, PRL, IFNGR1, ISG15, IL32, P4HTM, SAA2, HSD3B7,
TGFBR2, SMPD1, CEMP1, DNMT3B, SLC26A6, RAC3, IDH3G, LDLR, FGF10, REG1A, PTGIR, SULT2A1, SPARC, IRAK3, TJP2, MVK, NLRP6, EGR1, PTPRC, F11R, HAND2, TGFB2, SOCS1, MIR146A, CNOT8,
CD59, PNN, SCTR, APOH, IGLV2-14, ANXA1, CCL21, CCKBR, CIBAR2, SLC51A, OSM, GNRH1, MKI67, PDE4A, IDH2, PON1, NDUFA5, KIR2DL3, GRM5, NRTN, RNASE2, FDPS, DBH, AREG, PLA2G2A,
SLCO2B1, ATN1, DGUOK, PRSS1, ENPP2, PTCH1, ENO1, HPN, IMPDH1, LPL, GHSR, GATA3, ARG1, KLB, CFP, ZNF135, BIRC3, DCN, NFATC1, TNFRSF4, ESAM, APOA2, SLC4A2, MBTPS1, HMGA2,
HNF1B, SLC51B, L1CAM, DEFB104B, IL1R2, CHRM3, PROM1, STAT2, SYK, MSH2, OAT, CCR3, ASRGL1, CARD9, KMT2A, EBF1, GCLC, KSR1, NOG, IL18BP, NTSR1, TIMP3, MIR21, CHAT, GBE1,
NDUFS3, IL3, CREB1, IDH3A, HEXD, FKBP4, HPS1, NFAT5, COG2, P2RX3, LAMP1, SERPINA5, HJV, WASH7P, PTAFR, NCF4, KLK11, SLCO1A2, AGL, IRF5, MB, SLC25A16, WASHC1, ASPH, HEBP1,
WASH6P, GKN1, BIRC5, SHC3, TLR6, CCL22, CNNM4, GFRA1, SLC5A7, LRP5, SPSB1, PPBP, LGR5, CLDN15, HPX, IFI30, SLITRK1, CD27, ICOSLG, P2RX7, HLA-DQB3, IDH3B, GAD2, IL18R1, SKIC2,
EPO, TRIM25, TGM4, ERAP1, STK11IP, OR6B2, ANTXR2, ECE1, HLA-DMA, LTBR, PTPRE, CREM, LEPR, GH1, USE1, EPX, SERPIND1, TH, TCN1, ALDOB, CA8, LIG3, BMP7, SRCIN1, UCN,
TCN2, CXCR6, RDH11, TFPI, ALAS1, CA3, DAXX, MUC19, TBP, FERMT1, GRHL1, TGM2, UTS2, NPC1, NHERF1, MPL, IKBKB, KLHL27, CD46, CFB, NQO1, SERPINB2, CD58, NCR1, FAAH,
MRPS7, SLC39A4, PLA2G7, TALDO1, ANGPT2, BHMT, JAK1, ANO1, SLC6A7, LAX1, COL3A1, PNP, FGFR2, AMTN, EZR, GIT2, DEFA1B, DEFA1, ALK, OPRK1, ASMT, SERPING1, USP18, AMD1, BMAL2,
HLA-DPB1, CISH, PSTPIP1, AGT, DDC, PTPN3, TYK2, A2M, ETHE1, GJA1, ATP8B3, STK10, HAL, REG4, SLC17A5, ASL, HLA-DQB1, ADIPOR2, HGS, APEH, AHCY, FUT1, PRSS21, PNOC, ALAD,
DRD2, SOCS2, APLNR, MMP12, SLC22A7, MCAM, RNF186, TG, CD248, KCNN4, LMBRD1, TGFA, COX5A, NAT1, FLT1, LUM, GPX2, PITX1, CLDN8, TNFSF13B, DPT, IFITM1, EBI3, MIR223, RNASEL,
GZMA, DLK1, FBN2, SIRT1, NF1, THBS1, PDIA4, CCL26, DNM2, PHKA2, INSR, REG1B, SBNO2, GAN, IL18RAP, IGFBP2, TAS1R2, CTRC, GJB6, PTGDS, DUOX2, IARS1, TNFRSF21, SLC6A14, RGMB,
ATF6, DEFB103A, UGP2, ROGDI, CYB5A, HBD, ANGPT1, PPIB, RELA, CCL8, HTR1A, COLQ, PDPN, GCH1, IL4R, S100A4, LACC1, CES1, HSD17B6, IFITM3, RNGTT, DBI, RASSF1, LGALS1, HLA-DRB5,
CXCL13, AMY1C, AMY1A, AMY1B, GLP1R, TNFRSF18, SH2D1A, EHF, PPP1R14A, ORMDL3, HBB, STX1B, GYPC, DTX1, BTK, CA9, PDZD11, SCD, CLPS, PHKG2, LRSAM1, MEP1A, TRIM21, SETD1A, CFD,
IL22RA1, CAND2, STRADA, TNFAIP3, PLXNA1, NISCH, NBPF1, BECN1, IGHV3-30, TRPA1, NGFR, CALR, HPGDS, UBXN1, EDARADD, MLXIPL, NOL3, BBS2, STAB2, ANGPTL6, SCARB2, AQP4, UBD, BPIFA2, CLPB,
ADCY2, DEFB103B, LGALS9, MDM2, AOX1, HGFAC, MSN, PDYN, TLR8, NOXO1, LRRK2, TNFRSF11A, CHIT1, SAR1B, FCN2, AANAT, HPS4, SERPINA4, ARRB2, APOC3, LRRC38, SBDS, RNASE2CP, XRCC1, FAM3C,
MRC1, HLA-DQA2, GNB3, WEE1, FPR2, ATG7, NCR3, ALAS2, ARHGEF16, HNMT, IL31RA, POLG, LRG1, IFT122, RPS19BP1, PGR, HLA-DPA1, NHERF2, IL27, CTSL, POLI, EPHA4, PLA2G4F, SLC22A8, NLRP1,
EPHX1, PF4, PRB3, SERPINB3, CCL4L2, FADD, AMY2A, ESCO2, ARRB1, CDKN1B, CCNY, TGFB3, ESR2, NOX1, MMP10, NOCT, MSX2, PDCD1, NEUROG3, MICB, CTNNB1, CCL17, CCL4L1, SP6, JAK3,
KPNA4, CDC42, MALT1, CYLD, SLFN12, DCXR, F2R, ARTN, RETNLB, ACE2, CAMKV, SLC37A4, HLA-G, KHDRBS3, NTF3, IL17REL, CYP2C8, GYPA, NR0B1, FST, SLC23A1, CCL19, CCL18, ECM1, AZU1,
AKR1D1, HSPA8, CDH2, MIB1, AR, IMMT, ADAR, PDCD1LG2, AZIN1, BTNL2, FOXF1, TXNL4B, SMOX, CD99, RDX, SRI, ITLN1, ATG5, SPIB, KCNK2, ESD, HPS3, CA1, CCL1, FICD,
ICAM2, CMKLR1, LSM14A, NOX5, F10, PLA2G10, HSD11B2, CANX, STPG1, BMPR1A, IL17F, UCP2, ATP11A, INAVA, LPCAT2, KIR2DL1, NRG1, SCG5, TST, GALT, MFGE8, UGT2B7, SLC22A1, HMBS, TPRG1L,
NT5M, ATP4B, BCL10, CYP8B1, SLC6A6, SDF4, FKBP2, LST1, ORM1, EXTL3, LDHA, PRAMEF20, LIAS, NT5C, MTR, MUC20, HTR3E, AEN, SSTR2, CLEC4M, NPPC, IGF1R, FKBP10, CXCR5, ZNF267,
CXCL3, NDUFS2, IL16, RAET1E, PSPN, CNR2, ZNF365, SLC4A4, TNFRSF25, CA4, DYNLT1, MST1, MUC7, DUOX1, CPOX, MAOA, SLC27A5, SPHK1, HAVCR1, GFAP, PTPRN2, TMEM51, DCLRE1C, ATP8B2, IGLL5,
GBA1, AIM2, MAPK10, CXXC5, VIPR1, DGAT1, KLRC1, BMP2K, RNF25, SP1, VIM, HES2, DMRTA1, PDGFRB, FHIT, FCGR1A, MUCL1, FCGR3A, NHERF4, LTA4H, CXCR4, ANKS1B, ADIPOR1, HLA-DOB, CCL15,
TMEM131, CD36, CD63, PFN2, FBLIM1, IL12RB1, SLC11A2, BCKDHA, PTGES3, CTSA, HPRT1, FADS2, GLT6D1, RO60, OAS2, CLDN12, BIN3, NKTR, IL19, MS4A2, PGM1, FBP1, SELENOS, PTPRH, CD6,
VEGFC, IL27RA, MTF1, APOA4, COL18A1, P2RY6, MARS2, CHIA, OPRPN, CHRNA4, CD33, HOXB5, QTMAN, AKR7A2, IFNE, PREP, REG3G, ACSM3, ODAPH, TYR, ERBB4, TOLLIP, RHD, FABP3, CCL28,
LIPC, SLC9A8, EIF2S1, DKKL1, TGFBR1, ABCC1, RAB11A, EEA1, HSP90B1, ZBTB25, MIR221, BSN, TCHH, NADK, ANXA2, RARRES2, CEL, KLF6, UBE2K, BGN, FGFR4, TOB1, CUTA, PID1, CES2,
ZNF77, ATG4C, HVCN1, DES, SSTR5, PIK3CG, HECA, NR5A2, TUBGCP4, PHKB, LRCH4, WNT5A, RSPO1, KIT, EED, NR1H3, DHODH, ADK, MAPK1, CSF1R, IVD, CALCR, ECHS1, CENPB, HK1,
NPC2, IMPDH2, RIPK1, XIAP, TPO, SSTR1, SREBF2, HPGD, SFTPD, DERA, KLK1, MCOLN1, H3-7, MPV17, PEPD, SOBP, CS, CPA6, IRS1, COPB1, ADCYAP1, SGTA, PTPRB, PDGFRA, DFFA,
TYRO3, GHRH, MAPT, KCNK6, C1QTNF12, FTCD, FFAR2, PPP2R3B, AGXT, PRLR, PML, COL7A1, RIPK3, KCNMA1, H3-3B, H3-3A, HTRA1, LGALS3BP, MAST3, MDK, HPS5, PDZK1, OAZ1, UBIAD1, CD22,
MUTYH, TUBE1, RBSN, DAND5, SEMA5A, ELF3, CTSW, MGLL, CNOT2, NLRP12, HMOX2, CHRFAM7A, NCS1, MASP1, POLDIP3, PRMT1, HRH1, CLDN5, GET4, DPP8, IFIT1
